# Papilledema

Organism: Homo sapiens
Source: Harmonizome dataset DISEASES Text-mining Gene-Disease Association Evidence Scores 2025
Set type: disease
Association: gene-disease associations from automated text-mining of biomedical literature
Measurement: association by text-mining

Genes (180):
CRP, SERPINC1, F2, MOG, MYOM2, F3, NLRP3, ACE, SYP, ALB, IL6, MTHFR, IL1B, CD4, TNF, ENO2, NF1, POMC, GFAP, PRL, PTH, CD99, PRTN3, MEFV, REN,
GPT, DPYSL5, MVK, AVP, RBP3, IGF1, IL1A, IFNA1, FGFR2, IFNA2, IFNA16, IFNA8, IFNA21, IFNA14, IFNA7, IFNA10, IFNA6, IFNA5, IFNA13, IFNA4, CD34, IL1RN, AFP, IFNA17, SDC1,
CD8A, CD19, EPO, IFNG, NCAM1, ASPG, IDH1, PF4, JAK2, PTGDS, BRAF, CD68, PLAT, ACE2, FAM111A, IL10, INS, CA7, NLRP12, CD1A, MME, VWF, CD99L2, ADAMTS13, CD1E,
ALPP, NF2, B2M, PNMA2, AMPH, GPT2, CA5B, CD1B, IL18, LPIN2, PTPRC, MAG, CA8, IL2, CA13, OLIG2, CA5A, NEFL, LGI1, CA14, ADA, CA3, TCF12, CD1C, FGFR3,
CNTNAP2, IGFBP3, EDN1, CXCL8, CD1D, SMARCB1, RARA, CD38, KIAA1549, EFNB1, IL17A, PIK3C2A, CD5, TP53, MPO, CCL2, CA12, TNFRSF8, MBP, BIN1, RNASEH2C, CSF3, SERPINE1, CD22, CKM,
APOH, CASP1, CA6, CKMT2, TWIST1, CKMT1B, AQP1, PLG, CKB, CSF2, C3, ZIC4, HSD11B1, PSTPIP1, OSCAR, NFASC, SPN, MRS2, IFNB1, NOD2, TNFRSF1A, H3-3A, NLRC4, NSL1, HP,
RNASEH2A, PAX5, ARSB, IDS, ATP12A, ATP4A, KIT, CMC2, GHR, LEP, SAA2, TGFB1, RNASEH2B, SAA1, GH1, RUNDC3A, TBCE, CD79A, ATRX, MYD88, NPIPA5, TPO, BCL6, MTOR, CACNA1A,
PRRT2, TNFAIP3, CA1, ADA2, CFH
